# SNU-213

Organism: Homo sapiens
Source: Enrichr library DepMap WG CRISPR Screens Broad CellLines 2019
Set type: genes whose CRISPR knockout reduces the fitness of a cancer cell line
Resource: https://depmap.org/

Genes (331):
GAB1, ATP5MC1, NKX2-5, TM7SF2, SYNCRIP, ZNF622, POLQ, ATXN10, CAND1, EEF1E1, PEX1, STT3A, VPS4B, OVCA2, UBE2O, USH1G, GRHL2, LIN54, ACTG1, OGDH, RAC3, MEN1, RBM27, SPDYE1, CSNK2A1,
ALDH18A1, MED25, CBLN1, CEP68, STT3B, CCDC137, CSH2, ACTR3, CRK, SLC7A1, ZBTB7A, MGAT1, TBL1XR1, CHKA, EIPR1, RRAGC, ZC3H13, ZNF24, ILK, TNRC18, CCDC144NL, SOX9, CHLSN, IDH3A, SDHAF1,
WASF2, GOLGA6L10, UBIAD1, ZNF629, ELOVL1, CIT, ZC3H10, SERF2, SCRT1, RBM4, RMND5A, VCPIP1, NFATC2IP, LPAR2, LCE1E, TMT1A, HAPLN2, HCRTR1, AIP, POTEI, MZF1, DNMT1, JKAMP, MAP1LC3B, WDR59,
NSMCE4A, CDC25B, TTF1, MAEA, TMED10, SRD5A3, FANCF, SLC4A5, ARF1, TRIM28, FOXM1, RBX1, RBM33, PDCL, MEX3A, WWTR1, KRTAP10-9, DNAJC21, E2F1, GPX2, PTMA, SYVN1, LENG1, NEMF, YAP1,
TYMS, WDR48, FBXW11, NCOA5, TRIT1, TAF1A, ARPC2, COX11, HSPA13, CSDE1, ACD, LIN52, SLC4A7, CEP152, ALX3, ADAR, ASS1, SREBF1, POLR1G, NUP50, SLC35G6, METTL23, RFK, DDX39B, RBM15,
KMT2A, PSMF1, CMIP, CNPY2, ANKRD11, FAAP20, GTF2H2, COX6A1, SET, TEPSIN, PHKG1, OR4N4, ZNHIT1, TVP23C, VTA1, GTF3C3, BET1, PCNX3, PIGH, ADSS2, KMT5A, UBE2Z, UFC1, RPL13A, MOK,
PTP4A2, LTBP3, CD2BP2, PRAMEF5, ARID3A, ACOT12, SLC3A2, HSBP1, KLHDC8A, SMARCC1, DNM1, ZNF638, FIS1, MYB, JUNB, GPR137, CARS2, ABT1, REXO2, SMUG1, FAM219A, UFSP2, IRF2BP2, LIMS1, GON4L,
UPF3A, VPS52, NAGLU, UBE2T, ATXN7L3, SLC9A3, CYFIP1, OSBP, RFWD3, GNPNAT1, FSAF1, RHEB, OR8A1, GLRX3, CEP55, SLC39A10, FBXO7, MSL1, IRS2, WDR54, PPHLN1, TUBA3D, MINDY2, HNRNPA0, EGFR,
DROSHA, SMARCA4, PALB2, ABCG1, RFC1, CCDC144A, KRTAP5-9, GOLGA6L6, STRA13, EPC1, DHX38, UXS1, DDRGK1, LIN37, PRP4K, NCOR2, ACSL3, SP1, RANBP3, UBE2J2, VPS16, SNRPB2, EIF3J, VPS4A, TNS3,
FLII, CBFB, RNF123, VPS72, SLC16A5, CDK12, PTTG1, SLC1A5, KPNA6, UQCC2, SOCS3, PRR22, DDA1, TEAD3, USE1, CPAMD8, SLC2A1, LSM10, FOXL2, PA2G4, GOLGA8N, MED31, PABIR1, ZFP36L1, CLPS,
MAFF, MED24, BRPF1, H2AC14, ZFR, GFPT1, RAB35, DNAJB6, ARF6, PXN, RHPN1, KIF20A, RELA, BRIP1, OR1E2, WASHC3, NUP58, PRODH2, VPS36, COMMD8, ARID2, CCDC107, STN1, STX4, ITGA3,
MARCHF5, TEAD1, LINC02875, SOX10, MCRS1, ITGB1, HK2, DLG5, ATMIN, EFR3A, QKI, OST4, BRD8, PNISR, ODR4, DDX19B, SLX9, KCNJ4, CTC1, NUFIP1, OR4N2, AAAS, KRAS, HSD11B1L, PSENEN,
ARMC5, PDCD6IP, ARHGEF7, LAMTOR1, SMG8, ST13, VPS54, KLF5, EXOC2, WHAMM, GTF2F1, SGPP1, RBIS, C8orf33, ATP6V0D1, TPBGL, ESCO2, ABCB10, TBP, PFDN4, RAB10, GCSH, DAZAP1, PRPF39, H4C12,
RRAGA, CEBPB, KMT2D, ELAVL1, ADNP, FDX1
